Organism: Caenorhabditis elegans
Source: WormEnrichr library Anatomic Associations WormBase 2018
Set type: genes associated with an anatomical structure

Genes (29):
- eat-20 (Abnormal pharyngeal pumping eat-20)
- sop-3 (Mediator complex subunit 1;Mediator of RNA polymerase II transcription subunit 1.1)
- che-2 (WD_REPEATS_REGION domain-containing protein)
- ins-2 (putative insulin-like peptide beta-type 2)
- mab-23 (DM domain-containing protein mab-23)
- unc-17 (Vesicular acetylcholine transporter unc-17)
- gly-2 (Alpha-1,6-mannosylglycoprotein 6-beta-N-acetylglucosaminyltransferase)
- bbs-2 (BBSome complex member bbs-2)
- mab-20 (Semaphorin-2A)
- mec-6 (Mechanosensory abnormality protein 6)
- pkd-2 (Polycystin-2)
- mab-21 (Protein male abnormal 21)
- cho-1 (High-affinity choline transporter 1)
- unc-130 (Forkhead box protein unc-130)
- ldb-1 (LIM domain-binding protein 1;LIM interaction domain-containing protein)
- dmd-3 (Doublesex- and mab-3-related transcription factor dmd-3)
- unc-47 (Vesicular GABA transporter)
- osm-5 (Intraflagellar transport protein 88 homolog)
- bbs-8 (Tetratricopeptide repeat protein 8)
- lov-1 (Location of vulva defective 1)
- osm-12 (BBSome complex member bbs-7)
- ida-1 (Receptor-type tyrosine-protein phosphatase-like ida-1)
- mab-3 (Protein male abnormal 3)
- bbs-5 (BBSome complex member bbs-5)
- arl-6 (ADP-ribosylation factor-like protein 6)
- arl-13 (ADP-ribosylation factor-like protein 13B)
- bbs-1 (BBSome complex member BBS1)
- che-13 (Intraflagellar transport protein che-13)
- ceh-13 (Homeobox protein ceh-13)

Set: R6AL(WBbt:0004018)
